# PITX1 (paired like homeodomain 1)

Organism: Homo sapiens
Source: ChEA3 tissue library, circulatory
Content: genes co-expressed with the factor in samples of this tissue

Co-expressed genes (300):
NOG, ARID3A, PCNX2, SIX3, SLC60A2P1, SLC25A48, HOMER2, GJD2, APOOL, ARX, EEF1A1P31, RP11-354K4.1, ABC13-47656900H15.1, NKX3-1, HMGN2P17, SCAND3, SLITRK2, BICDL2, RP5-928E24.4, RPS13P2, MYO3B, UBTFL9, AC006509.7, BAP1, SYT12,
ZNF688, AMER3, RP11-492D6.3, RP11-113I24.1, MIX23, CRB1, PCDHA5, PPM1N, CTD-2369P2.10, LIN52, AC013474.4, RP13-93L13.2, LYPD4, RP1-296G17.3, CELF5, TTC39C, ANKRD36BP1, UNGP1, Z97634.3, AC073055.2, RP11-154D6.2, RPS3AP46, GCM1, CIROZ, KB-1980E6.2,
DCD, PDZD7, HNF4A, ZNF99, LPIN3, MARCHF6, GRM3, WDR36, MIXL1, ARHGEF26, NEK8, OR9Q1, CNOT9, NUTF2, LLNLF-187D8.1, GBP1P1, TTLL2, ZDHHC8BP, HTATSF1P1, GGT6, PLD5, BTN3A2, RP11-480I12.9, LRRC4C, DCAKD,
PDGFA, RP1-190J20.2, STK31, ELAVL3, RPL23AP87, ADH6, PPIL6, KLHDC7A, RP11-15G8.1, OR51E2, TBX6, CNEP1R1, METTL2A, SLC35F1, GRIN2A, RP11-629F19.1, AC004386.4, DLX6, CRIPT, RIC8B, PCDHB1, UBTFL11, RIPPLY3, KCNG4, IFNL3P1,
AC091493.1, AC002429.5, TTC22, ADD2, EIF5AP2, SLC17A8, TBXA2R, SCYL3, TBR1, FOXD2, IQCN, DUX4L20, DUX4L22, DUX4L23, DUX4L24, FAM218BP, FTH1P9, OR7E140P, RP11-244C20.2, RP11-392E22.3, TRBV6-9, LRTM1, SOCS2, PRRT2, MTHFD2P1,
ZNF114, SULT1A1, AC013470.8, CTC-479C5.12, ZNF280B, SLC7A9, OR7E162P, RAD52, ARF6, CACNA1E, ASIC2, ARHGAP44, CNDP1, TAT, WNT3, FAM76A, KAT7, SENP7, PAQR7, NMD3, PLAG1, ADAM29, OPRK1, THRB, ZNF2,
G6PC2, FAM124A, SLC3A1, ABC7-42418200C9.1, PNPLA1, FFAR2, CCNB3P1, PER2, TCF24, KIF5A, PATJ, PGBD5, RP11-617J18.1, CTSW, CNOT7, RP11-209M4.1, RP11-401N16.2, DPP6, ANKS1B, KLHL35, CICP27, FZD5, CHST5, KIF3B, POU2F3,
LCMT2, LDLRAD1, RP11-776K3.1, ITPRIPL1, CPEB1, DNAJA2, AARS1P1, ABC12-47043100G14.2, ABHD17AP7, AC003958.6, AC004062.2, AC004866.1, AC005040.3, AC005042.1, AC005176.1, AC005176.3, AC005178.1, AC005626.3, AC005741.2, AC005777.3, AC005794.1, AC006070.12, AC006133.7, AC006328.1, AC006328.9,
AC006335.10, AC006390.4, AC006499.9, AC007115.3, AC007322.1, AC007322.3, AC007322.5, AC007742.3, AC007967.2, AC007967.4, AC008622.1, AC008641.1, AC008984.7, AC009161.1, LINC03052, AC009237.6, AC009477.7, AC009480.4, AC009491.1, AC009892.2, AC009947.5, AC009969.1, AC010086.5, AC010141.1, AC010141.6,
AC010141.8, AC010154.2, AC010518.2, AC010518.3, AC011233.2, AC011380.1, AC012005.2, AC012075.1, AC012363.1, AC013410.2, AC013442.1, AC015818.6, AC016734.1, AC018696.4, AC018880.1, AC018902.1, AC019185.3, AC022210.1, AC023274.4, AC023274.6, AC024082.3, AC026449.1, AC027124.2, AC027124.3, AC053503.2,
AC055866.1, AC062016.3, AC063956.1, AC063956.2, AC068287.1, AC069499.1, AC073130.2, AC073464.6, AC078974.2, AC087499.8, AC087651.1, AC090955.5, AC091069.1, AC091304.1, AC092170.1, AC092601.1, AC092628.3, AC097463.2, AC097499.2, AC098784.1, AC103563.3, AC103563.6, AC104581.1, AC105009.1, AC106901.1,
AC112719.1, AC114755.2, AC126407.1, AC127391.3, AC133104.2, AC136616.3, AC137675.1, AC138623.1, AC171558.2, ADAM20P3, AF196972.10, AF228730.5, AF238380.8, AGPAT5P1, AL031601.4, AL049872.1, AL135842.1, AL138751.1, AL158839.1, AL162426.1, AL356135.1, AL591704.7, AL645922.1, AP000244.11, AP000350.8
